Organism: Mus musculus
Source: Mouse Genome Informatics, Mammalian Phenotype annotations of single-gene genotypes

Genes whose perturbation gives this phenotype (7):
- Adamts17 (ADAM metallopeptidase with thrombospondin type 1 motif 17): Adamts17<tm1.2Taks>/Adamts17<tm1.2Taks> PMID:31201465
- Chsy1 (chondroitin sulfate synthase 1): Chsy1<tm1Lex>/Chsy1<tm1Lex> PMID:22280990
- Cyp26b1 (cytochrome P450, family 26, subfamily b, polypeptide 1): Cyp26b1<tm1Hmd>/Cyp26b1<tm1Hmd> PMID:15030763
- Disp1 (dispatched RND transporter family member 1): Disp1<icb>/Disp1<tm1Amc> PMID:15269168
- Kdm6b (KDM1 lysine (K)-specific demethylase 6B): Kdm6b<tm1.1Cdcn>/Kdm6b<tm1.1Cdcn> PMID:25587042
- Pkdcc (protein kinase domain containing, cytoplasmic): Pkdcc<tm1.1Mask>/Pkdcc<tm1.1Mask> PMID:19465597
- Ror2 (receptor tyrosine kinase-like orphan receptor 2): Ror2<tm1Ymi>/Ror2<tm1Ymi> PMID:10651906

Phenotype: delayed chondrocyte differentiation
delay in the process in which a chondroblast acquires specialized structural and/or functional features of a chondrocyte
Identifier: MP:0014106
Synonyms: delayed cartilage cell differentiation; delayed chondrocyte cell differentiation
Parent terms: is a abnormal chondrocyte differentiation
